Organism: Homo sapiens
Source: miEAA, miRTarBase mature

microRNAs (33):
hsa-miR-1202, hsa-miR-1272, hsa-miR-297, hsa-miR-3149, hsa-miR-3194-5p, hsa-miR-361-3p, hsa-miR-3682-3p, hsa-miR-369-3p, hsa-miR-374a-5p, hsa-miR-374b-5p, hsa-miR-3972, hsa-miR-4263, hsa-miR-4426, hsa-miR-4540, hsa-miR-4647, hsa-miR-4662b, hsa-miR-4722-3p, hsa-miR-4757-3p, hsa-miR-4763-5p, hsa-miR-5692b, hsa-miR-5692c, hsa-miR-576-5p, hsa-miR-587, hsa-miR-596, hsa-miR-652-5p,
hsa-miR-6727-3p, hsa-miR-6732-3p, hsa-miR-6749-3p, hsa-miR-675-3p, hsa-miR-6819-3p, hsa-miR-6838-3p, hsa-miR-6849-3p, hsa-miR-6877-3p

microRNA set: C9orf170
